# vulB1 anterior

Organism: Caenorhabditis elegans
Source: WormBase anatomy annotations

Hermaphrodite vulva

Genes expressed here (1):
- nhr-57 (Nuclear hormone receptor family member nhr-57): WBPaper00056812

Identifier: WBbt:0004481
Parent terms: is a vulB1
